Organism: Homo sapiens
Source: Harmonizome dataset GO Cellular Component Annotations 2015
Set type: cellular component

Genes (227):
A4GALT, ABCB10, ABCB6, ABCB9, ABCD1, ACER2, ACER3, AMFR, ANKLE2, ARMCX3, ATF6, ATF6B, ATP6V1G2, B3GNT1, B4GALNT1, B4GALNT2, BAK1, BCAP31, BET1L, BFAR, BID, BNIP1, BNIP3, BSCL2, CACFD1,
CALR, CANX, CD74, CHST12, CHST2, CHST4, CHST5, CLN3, COA1, COA3, COX18, CPT1A, CSGALNACT1, CSGALNACT2, CYP2E1, DCSTAMP, DERL1, DERL2, DERL3, DGAT2, DHODH, DHRS9, DMPK, DOLK, DOLPP1,
DPAGT1, DPM2, DPM3, ECE1, EDEM1, EIF2AK3, ELOVL1, ELOVL4, ELOVL6, EMC6, ENTPD4, ERN1, ESYT1, ESYT2, ESYT3, ETFDH, EXT1, FIS1, FITM1, FITM2, FKBP8, FUNDC1, FUNDC2, G6PC1, G6PC2,
G6PC3, GABRA2, GALNT2, GDAP1, GFY, GOLGA7, HLA-DPA1, HLA-DPB1, HLA-DQA2, HLA-DQB1, HLA-DQB2, HLA-DRA, HLA-DRB1, HLA-DRB3, HLA-DRB4, HLA-DRB5, HLA-E, HLA-F, HLA-G, HM13, HSPA5, IRAG2, ITM2B, L2HGDH, LARGE1,
LBR, LEMD2, LEMD3, LFNG, LRIT1, MAN1C1, MARCHF6, MBOAT4, MCU, MCUB, MCUR1, MFF, MFN2, MFNG, MGARP, MICU1, MUL1, OXA1L, P2RX1, P2RX2, P2RX3, P2RX4, P2RX5, P2RX6, P2RX7,
PCSK7, PEX10, PEX11A, PEX11B, PEX11G, PEX12, PEX13, PEX16, PEX2, PEX26, PEX3, PGAP3, PIGK, PIGT, PIGU, PINK1, PKD2, PORCN, PPOX, PTPMT1, QSOX1, RER1, RFNG, RHBDD1, RHOT1,
RHOT2, RNF180, RRBP1, RTN1, RTN2, RTN4, SACM1L, SAMD8, SARAF, SEC61A1, SELENOS, SGMS1, SGMS2, SGPL1, SLC22A17, SLC25A17, SLC27A2, SLC27A5, SLC39A13, SLC66A1, SLC8B1, SMDT1, SPCS1, SPPL2A, SPPL2B,
SPPL2C, SPPL3, SSR3, ST3GAL1, ST3GAL2, ST3GAL3, ST3GAL4, ST3GAL5, ST3GAL6, ST6GAL1, ST6GALNAC2, ST8SIA1, ST8SIA2, ST8SIA3, ST8SIA4, ST8SIA5, ST8SIA6, STEAP2, STIM1, SUN1, SUN2, SYNE4, SYNJ2BP, SYNPR, SYP,
SYPL1, SYPL2, SYS1, TAP1, TAP2, TAPBP, TBC1D20, TBL2, TECR, TEX261, TIMM17A, TIMM17B, TIMM23, TMEM11, TMEM163, TMEM43, TMEM70, TOMM40, TRABD2A, TRABD2B, UBIAD1, UBXN8, UPK2, VAMP5, VOPP1,
WFS1, ZDHHC9

Set: intrinsic component of organelle membrane
The component of the organelle membrane consisting of the gene products that have some covalently attached part (e.g. peptide sequence or GPI anchor) which spans or is embedded in one or both leaflets of the membrane. (Gene Ontology, GO_0031300)
Link: http://amigo.geneontology.org/amigo/term/GO:0031300
